Disease: autoimmune lymphoproliferative syndrome type 4
Species: Rattus norvegicus
Database: Rat Genome Database disease ontology annotations
Description: An autoimmune lymphoproliferative syndrome that has material basis in somatic mutation in the NRAS gene or the KRAS gene on chromosome 12p12.
Identifier: DOID:0110117
Synonyms: ALPS4; ALPS type 4; ALPS type IV; autoimmune lymphoproliferative syndrome type IV; RALD; RAS-associated autoimmune leukoproliferative disease
Parent terms: is a autosomal dominant disease; is a autoimmune lymphoproliferative syndrome
Evidence codes: ISO sequence orthology

Genes annotated directly (2):
- Kras (KRAS proto-oncogene, GTPase): ISO from ClinVar PMID:15696205
- Nras (NRAS proto-oncogene, GTPase): ISO from OMIM; ISO from ClinVar PMID:17332249
